negative regulation of keratinocyte apoptotic process
Sus scrofa, Gene Ontology annotations

Any process that stops, prevents or reduces the frequency, rate or extent of keratinocyte apoptotic process.

Identifier: GO:1902173
Synonyms: down regulation of keratinocyte apoptotic process; down-regulation of keratinocyte apoptotic process; downregulation of keratinocyte apoptotic process
Parent terms: is a regulation of keratinocyte apoptotic process; is a negative regulation of epithelial cell apoptotic process
Regulates: negatively regulates keratinocyte apoptotic process
Aspect: biological process
Evidence codes: IEA electronic annotation

Genes annotated directly (1):
- SERPINB13 (serpin family B member 13): involved in, IEA
